Organism: Candida albicans SC5314
Source: Gene Ontology annotations
Aspect: biological process
Evidence codes: IBA biological aspect of ancestor

Genes annotated directly (1):
- CAALFM_C600390WA (putative serine--tRNA ligase): involved in, IBA

GO term: mitochondrial seryl-tRNA aminoacylation
The process of coupling serine to seryl-tRNA in a mitochondrion, catalyzed by seryl-tRNA synthetase. In tRNA aminoacylation, the amino acid is first activated by linkage to AMP and then transferred to either the 2'- or the 3'-hydroxyl group of the 3'-adenosine residue of the tRNA.
Identifier: GO:0070158
Parent terms: is a seryl-tRNA aminoacylation; is a tRNA aminoacylation for mitochondrial protein translation
